smooth muscle contraction involved in micturition
Canis lupus familiaris, Gene Ontology annotations

The process leading to shortening and/or development of tension in the urinary bladder smooth muscle tissue involved in the expulsion urine from the body.

Identifier: GO:0060083
Parent terms: is a urinary bladder smooth muscle contraction; part of micturition
Aspect: biological process
Evidence codes: IEA electronic annotation; ISA sequence alignment

Genes annotated directly (1):
- KCNMA1 (potassium calcium-activated channel subfamily M alpha 1): involved in, IEA; ISA PMID:8973172
